Congenital stromal corneal dystrophy
Homo sapiens, Orphanet rare diseases and associated genes

Congenital stromal corneal dystrophy (CSCD) is an extremely rare form of stromal corneal dystrophy characterized by opaque flaky or feathery clouding of the corneal stroma, and moderate to severe visual loss.

Identifier: ORPHA:101068
Parent terms: is a Stromal corneal dystrophy

Associated genes (2):
- DCN (decorin): disease-causing germline mutation(s), PMID:15671264 PMID:20301741
- SPARCL1 (SPARC like 1): disease-causing germline mutation(s), PMID:39169229
